Organism: Schizosaccharomyces pombe
Source: PomBase single-locus phenotype annotations

Genes whose perturbation gives this phenotype (1):
- mag1 (DNA-3-methyladenine glycosylase Mag1): mag1-D170N (amino_acid_mutation, Enzyme assay data) PMID:21960007

Phenotype: decreased DNA-7-methylguanine glycosylase activity
A molecular function phenotype in which the observed rate of DNA-7-methylguanine glycosylase activity is decreased.
Identifier: FYPO:0000698
Synonyms: reduced DNA-7-methylguanine glycosylase activity
Parent terms: is a decreased catalytic activity; is a abnormal DNA-7-methylguanine glycosylase activity
